Organism: Homo sapiens
Source: miEAA, NPInter mature

microRNAs (1):
hsa-miR-193b-3p

microRNA set: TAF9B
